Organism: Mus musculus
Source: miEAA, miRWalk GO mature

microRNAs (51):
mmu-miR-340-5p, mmu-miR-34b-5p, mmu-miR-7b-5p, mmu-miR-223-3p, mmu-miR-146a-5p, mmu-miR-124-3p, mmu-miR-155-5p, mmu-miR-17-5p, mmu-miR-20a-5p, mmu-miR-93-5p, mmu-miR-758-3p, mmu-miR-107-3p, mmu-miR-29a-3p, mmu-miR-297a-5p, mmu-miR-122-5p, mmu-miR-425-5p, mmu-miR-351-5p, mmu-miR-1a-3p, mmu-miR-190a-5p, mmu-let-7b-5p, mmu-miR-9-5p, mmu-miR-16-5p, mmu-miR-541-5p, mmu-miR-205-5p, mmu-miR-15a-5p,
mmu-miR-26a-5p, mmu-miR-29b-3p, mmu-miR-362-5p, mmu-miR-21a-5p, mmu-miR-136-5p, mmu-miR-19b-3p, mmu-miR-181a-5p, mmu-miR-134-5p, mmu-miR-103-3p, mmu-miR-301b-3p, mmu-miR-149-5p, mmu-miR-24-3p, mmu-miR-106b-5p, mmu-miR-375-3p, mmu-let-7e-5p, mmu-miR-30e-5p, mmu-miR-30a-5p, mmu-miR-125b-5p, mmu-miR-29c-3p, mmu-miR-206-3p, mmu-mir-483, mmu-miR-298-5p, mmu-miR-324-3p, mmu-miR-451a, mmu-let-7e,
mmu-miR-33-5p

microRNA set: GO0045121 membrane raft
